# intracellular water homeostasis (GO:0009992)

Organism: Rattus norvegicus
Source: miEAA, GO Annotations indirect mature

microRNAs (6):
- rno-miR-100-5p
- rno-miR-223-3p
- rno-miR-30a-3p
- rno-miR-383-5p
- rno-miR-99a-5p
- rno-miR-99b-5p
